# regulation of intracellular transport (GO:0032386)

Organism: Homo sapiens
Source: miEAA, GO Annotations indirect mature

microRNAs (111):
- hsa-miR-374a-3p
- hsa-miR-770-5p
- hsa-miR-664b-3p
- hsa-miR-216a-5p
- hsa-miR-5693
- hsa-miR-519d-3p
- hsa-miR-504-3p
- hsa-miR-22-3p
- hsa-miR-218-5p
- hsa-miR-302b-3p
- hsa-miR-375-3p
- hsa-miR-513a-3p
- hsa-miR-3664-5p
- hsa-miR-196b-5p
- hsa-miR-4476
- hsa-miR-186-3p
- hsa-miR-1229-3p
- hsa-miR-20b-5p
- hsa-miR-4632-5p
- hsa-miR-4714-5p
- hsa-miR-122-5p
- hsa-miR-3187-3p
- hsa-miR-5089-5p
- hsa-miR-6735-5p
- hsa-miR-6499-3p
- hsa-miR-1285-5p
- hsa-miR-1972
- hsa-miR-4712-5p
- hsa-miR-3606-3p
- hsa-miR-5697
- hsa-miR-373-3p
- hsa-miR-6778-3p
- hsa-miR-579-3p
- hsa-miR-2276-3p
- hsa-miR-20a-5p
- hsa-miR-3614-5p
- hsa-miR-1911-3p
- hsa-miR-520c-3p
- hsa-miR-5586-3p
- hsa-miR-520a-3p
- hsa-miR-873-5p
- hsa-miR-8065
- hsa-miR-6876-5p
- hsa-miR-302e
- hsa-miR-6879-5p
- hsa-miR-512-3p
- hsa-miR-4701-5p
- hsa-miR-106a-5p
- hsa-miR-302a-3p
- hsa-miR-153-3p
- hsa-miR-155-5p
- hsa-miR-5589-5p
- hsa-miR-372-3p
- hsa-miR-574-5p
- hsa-miR-5698
- hsa-miR-6758-5p
- hsa-miR-448
- hsa-miR-106b-5p
- hsa-miR-520g-3p
- hsa-miR-526b-3p
- hsa-miR-520d-3p
- hsa-miR-520h
- hsa-miR-5001-3p
- hsa-miR-588
- hsa-miR-6506-5p
- hsa-miR-520e-3p
- hsa-miR-514a-5p
- hsa-miR-17-5p
- hsa-miR-3616-3p
- hsa-miR-6856-5p
- hsa-miR-4258
- hsa-miR-1913
- hsa-miR-6890-3p
- hsa-miR-3925-3p
- hsa-miR-4707-3p
- hsa-miR-6736-3p
- hsa-miR-4435
- hsa-miR-34b-3p
- hsa-miR-6500-3p
- hsa-miR-6739-3p
- hsa-miR-143-5p
- hsa-miR-6796-3p
- hsa-miR-6721-5p
- hsa-miR-324-3p
- hsa-miR-93-5p
- hsa-miR-520b-3p
- hsa-miR-18a-3p
- hsa-miR-552-3p
- hsa-miR-302c-3p
- hsa-miR-6787-3p
- hsa-miR-4731-5p
- hsa-miR-1304-3p
- hsa-miR-587
- hsa-miR-6867-5p
- hsa-miR-302d-3p
- hsa-miR-891a-3p
- hsa-miR-562
- hsa-miR-30a-5p
- hsa-miR-548s
- hsa-miR-212-5p
- hsa-miR-4436b-3p
- hsa-miR-5696
- hsa-miR-4797-5p
- hsa-miR-619-5p
- hsa-miR-498-5p
- hsa-miR-101-3p
- hsa-miR-513c-3p
- hsa-miR-34c-3p
- hsa-miR-7843-5p
- hsa-miR-136-5p
- hsa-miR-150-5p
